Organism: Mus musculus
Source: MSigDB 2026.2.Mm, Reactome pathways

Members (8):
- Amdhd1 (amidohydrolase domain containing 1)
- Aoc1 (amine oxidase, copper-containing 1)
- Carnmt1 (carnosine N-methyltransferase 1)
- Carns1 (carnosine synthase 1)
- Ftcd (formiminotransferase cyclodeaminase)
- Hal (histidine ammonia lyase)
- Hdc (histidine decarboxylase)
- Uroc1 (urocanase domain containing 1)

Gene set: REACTOME_HISTIDINE_CATABOLISM
Histidine catabolism
Exact source: R-MMU-70921
